Organism: Homo sapiens
Source: Harmonizome dataset CCLE Cell Line Gene Expression Profiles
Set type: cell line
Association: gene-cell line associations by differential expression of gene across cell lines
Measurement: gene expression by microarray

High expression (704):
SIGLEC7, DOK2, TMEM121B, DENND1A, NUP214, SFMBT2, MEFV, NLRP12, MYBPH, NLRP3, APOBR, LAMP5, BAHCC1, IRF8, CCR1, INPP5D, IRF2BP2, GPSM3, NFKBIL1, CAMTA2, MLST8, CEBPA, MXI1, PTK2B, FRAT1,
ITGB2, FRAT2, RXRA, VSIR, TBC1D5, ZDHHC3, PLD6, USP4, ALDOA, IL10RB, DUSP7, DHRS9, SEC23B, IL17RA, RPS6KA1, GRB2, NDRG1, RNH1, MYLIP, PHF21A, GIGYF2, PTPN7, ADSS1, TNFRSF1B, PTPN6,
SLC2A5, ZFP36L2, FCER1G, MEPCE, TMCO6, FCGR2B, EXOC3, CD101, CD1D, GPR68, ST3GAL3, DZANK1, STK11, NAV3, LRRC52, PPP1R10, ZNF438, AKAP8, HAL, LRRC41, HIP1, RABGGTA, ELP3, AHRR, ANKRD13D,
THAP1, FAM53C, EXOSC7, OSBPL5, CD300C, COLQ, RPS24, ISL2, LAT2, MNMIP1, LOC100506585, HSPA6, PDYN, CACNA2D4, FAM135B, NATD1, NCF4, BCKDHA, ZNF282, RARA, LAT, RNASE6, OSCAR, ZBTB7B, KIAA0930,
TGFBR1, NMUR1, C1orf162, MAP1LC3A, PCBP1, TLR2, TRIM4, MEF2D, SRGAP2, MSN, KDM3A, ARAP1, HILPDA, ZNF230, ATP6V1B2, TBC1D30, MAST3, IL1RN, ACP3, PLPPR3, SATB2, AK2, MS4A14, MKX, ATP10A,
SLC25A19, BTBD2, MRC2, CCL5, SLC6A8, CD300LF, SMYD3, ADGRE5, ARHGAP30, PTPRE, LMO2, SIRPB1, ZNF395, HIC1, POTEKP, SPTLC2, CD244, ZBTB3, FAM193A, TIPE2, ARL8B, CTDNEP1, WBP1L, SYT2, SAA3P,
NDUFS2, ADGRA2, CTSG, CATSPER1, ZNF384, PFKFB4, CTDSP1, TEX264, DRAM2, FAM43A, SPI1, STAR, DENND4B, FES, TBC1D10B, MYO1G, ZNF143, CHST13, IL31RA, GPR35, CLEC10A, SIGLEC9, RAB24, CFP, YY1AP1,
HAUS4, MS4A7, PCDH20, SFXN3, KLHL26, SLC66A1, FAM78A, AQP4-AS1, GRK2, GYS1, BEND5, MYCBPAP, LCP2, HOXB-AS3, ORAI3, PGPEP1, MOB3A, LYN, RNF166, ZFP36, DCANP1, ZNF133, CCDC22, TREM1, TLR8,
DPYS, AKNA, LOC653739, CYBB, TRPM2, RSL1D1, SDK1, APBA2, NDST2, LILRA2, MT1G, PRKCB, HOXA11, PTPRN2, CALCOCO2, ZNF264, ZNF862, RGS2, ACRBP, PYGL, HOXA11-AS, LTB4R, ASGR2, UBE2R2, KCNAB2,
KIR2DL4, RPL38, SP1, HELZ, ARNT, CLK3, ABCB4, TOP1MT, NAB2, FUT7, RNASEL, SH3BP2, HDHD5, PPP1R18, CD163, CD14, RGS18, CAMK1, SPATA6, CREBBP, TAOK3, MADD, CD93, RNASET2, CFD,
ZNF516, MGRN1, APAF1, ZCCHC2, FBXO46, ICOSLG, LDHC, LTC4S, SATB1, APBB3, ATP8B4, CD86, TMC8, PRL, SIGLEC17P, CDHR1, LILRA1, LRRC25, NFATC1, DNAJC5B, SIMC1, MCEMP1, ARHGAP4, STAT6, TPP1,
CEPT1, DAP, ANKRD35, PRMT7, PRKCD, SGF29, ELF4, LTA4H, NT5M, LYST, RMND1, PILRA, FAM32A, SLC12A3, MYO1F, SYK, SLC35G3, ARRB2, LRCH4, TRIM35, HOXA10, MMP9, PPP1R27, GPR84, TIFAB,
TMEM167A, PLEK, CYSLTR1, PRICKLE1, LILRB4, HLA-E, LPO, CD300A, TMEM101, MICAL1, IL3RA, PREX1, MNDA, SIPA1, CARD9, MICU1, ZSWIM3, ODAD3, PARVG, CCNB1IP1, JARID2, CDT1, TBC1D13, LILRB2, SIRPB2,
INPP5B, CD1E, DOCK6, TNNI2, IMPDH2, CD4, MLX, TLE3, MAPKAPK2, DCAF7, PDE4A, GPR146, LAIR1, FANCE, BRD1, PRAG1, STK10, HOTTIP, SLC1A4, UBE2Q1, FBXO24, RHOG, SLC2A3, CA2, TNF,
FOSL2, SERPINI2, GPBAR1, CD1A, WDR37, CLTCL1, PIK3R5, ATG13, MT1X, GPR34, SIGLEC16, GPR108, PLCB2, SLC37A2, TRAF3IP3, C3orf80, RNF111, EIF3D, MYPOP, USE1, SLA, CAPG, SETDB1, ELL, NUDT7,
ARHGAP45, MAP3K1, LRG1, RNASE1, KLF16, LIMD1, NCKAP5L, HOXA13, ALDOC, FHL3, GTF3C1, SIK3, VIT, TGFB1, PIK3AP1, POLR1F, PKN1, ELANE, SERPINB10, TUBA8, CITED2, IRX5, SUPT6H, ZNF622, PLPP7,
ST3GAL1, UBXN8, USP19, SEMA4C, VPS28, WDR49, PNRC1, MID1IP1, NOTCH1, PHACTR3, BIN2, RNASE3, GDF10, PPP3CA-DT, MAD1L1, DCP1A, RILPL2, TYROBP, TMEM105, PIWIL4, STX6, COX19, USP22, PLAC8, TRIM21,
NLRP1, GPCPD1, PCNX1, CR1, METTL25B, RASSF1, CCR2, PLD3, TRIM11, FOXP4, PPFIA2, OTULIN, GRAMD4, CXCR4, FRY, SLITRK5, NOB1, ST7L, BEGAIN, ARRB1, RBM22, KLHL8, WASF2, RALGAPA2, MAU2,
RNASE2, LOC100506882, GMIP, AZU1, CSF3R, HSD11B1, ACOX3, ARHGAP1, LGALS12, ADA2, RNASE2CP, NAIF1, FEM1A, WBP2, H6PD, TLN1, NAGA, ZSCAN22, P2RX7, TSC22D4, RNF214, WIPF2, PLA2G15, ROPN1L, EVL,
B3GNT2, CCNI, DOCK2, MT1F, RPL35A, CXCR2, TMEM39B, ERMAP, FSTL4, NR1H2, ZNF768, ATG16L2, EVI2A, SLC22A15, BTBD7, CHI3L1, DENND3, EPB41L4A-AS1, BMP2, TIMP3, ADGRE2, B3GNT8, CST7, SRP68, KDM4B,
SNAI3, ETV6, CRTC2, GIGYF1, SLC2A9, HS3ST4, LOC286114, TARS1, TRIB2, CHCT1, SLC38A12, THBD, GPR132, MS4A6A, VPS11, FLJ37035, NRG4, SF1, KDM5B, RFLNB, LSP1, MAP2K5, ZNF394, RASSF4, LHX2,
EGR4, SOBP, CBX4, RAF1, ZCWPW2, CD1C, CNOT4, RPL22, RNF220, FLT3, ZNF276, MS4A3, MAFB, ARHGAP19, RASGRP2, PRTN3, TRAPPC9, PGLS, IRAK3, NXF3, ALOX5AP, ATP8B3, LHX6, ABRAXAS1, HPS6,
KIR3DL2, SPAG11B, LY86, PABPC4, ZNF592, HOOK3, VHL, DENND6B, PYM1, SLC75A1, INTS5, TBC1D14, CEP72, MTMR3, OGFRL1, EGLN3, NIPBL, HK2, IBA57, DLX4, MCRIP2, ADPGK, PDZD7, SCGB1D1, TMC6,
AGO4, CA5B, CEBPD, LONP1, VAV1, PLAG1, ARHGAP9, SKI, COL18A1-AS1, HADHA, PYCARD, SLC15A3, ABCF2, GBGT1, GPR82, KCND2, PIK3CG, SPEF2, SYNE3, MED12, ZNF263, LOC729296, CIDEB, PLA2G5, LRRC8D,
DCTN4, INPPL1, KYAT3, HNMT, ART3, MIDEAS, CDK19, LST1, LRRC27, PPP3CB, LOC100288152, GRIPAP1, CCDC169, HCLS1, ITGAL, GAS7, SPIDR, TYMP, ARHGEF2, HASPIN, MRPL44, TNFRSF11A, NECAB2, MMS19, SNHG15,
VCAN, ARAF, WARS1, SF3A1, CHMP7, DIPK1C, RAB37, ABR, DDX41, FLRT1, LRRC8C, NAT10, MTF1, TOR1AIP1, HSD17B11, RNF113A, PCP2, TMEM170B, GGA3, GRINA, UNC93B1, ZNF408, FBXO42, RPS11, FAM20C,
BCOR, ATP5MC2, HCK, KAT5, PRR5, TRAPPC5, BCKDK, SNTB1, MAML1, INO80, PTBP1, CNOT8, HLX, RRN3P2, CHIT1, GJD4, PPFIA4, TRRAP, HBP1, MAGEB18, UNC13D, CX3CR1, TADA3, RAB3GAP2, RNF122,
SMG8, JCAD, CCL23, CSF1R, BRF2, DCHS1, RGS19, C15orf61, WDR86, SLC24A4, POLR1D, DRC7, PTRHD1, HAX1, DKK2, BAG6, TFAP2E, NINJ2, ENPP6, SNHG29, LPAR4, SUGP1, ZNF473, GAA, TNFSF14,
SNHG32, CERS5, LRMDA, SHMT2

Low expression (226):
METTL9, CCNYL1, DNASE2, TFRC, GOT1, SNX19, ITGA8, CDR2, MAP4K5, CSTF3, ERVK13-1, APOO, ADGRF5, PHGR1, ELOVL6, LARP4, ADRA1A, EID3, SLC11A2, CEP162, ALOX15, CETN2, NCKAP1, PLA2G12A, WFDC1,
COG6, SLC35B1, GORASP2, ATP1B3, GK5, GSKIP, SYNJ2BP, SUCLA2, NGRN, TOP6BL, PGRMC1, PDE8A, RHCE, ZMYND15, LDB2, RABAC1, SEC61B, ATP2C1, RCN2, GTF2F2, EID2, ROMO1, ZNF665, FKBP3, CIROZ,
CLEC12B, ACSM1, MFN1, ZNF436-AS1, JARID2-AS1, EFCAB7, RASL11A, TSLIG3B, ABCD3, BOLA3, ECT2, CD59, ZNF334, NAA40, MAPT-AS1, PSMD1, APOC1P1, DPM1, PTPN4, ADGRB2, SPTBN1, SLC18B1, RWDD1, SEC22B, TMTC3,
E2F7, DNAJC10, PICK1, PRDX4, SNTB2, CFAP298, MRPL19, FGF21, NFE2L2, TNNT3, SLC22A13, ACSL3, CDK2AP1, KTN1, LANCL1, EIF2AK2, SHB, POU5F1P3, STEAP1B, CTTNBP2, TSPAN13, SMCR5, TEX9, TRIM37, GPR52,
HACD3, TSLIG3A, ATR, PSMD2, COPS9, ALG14, NEU3, PSMD11, CNTNAP2, CD5L, KPNA3, FKBP14, B4GALT4, PLS1, MED21, DLG1, ENTPD7, DNAJC25, ZGLP1, AGXT2, ITPR3, RDH11, CDR2L, PAWR, RND1,
PAQR3, SPACA4, NPVF, SMAD5-AS1, TRAF4, PLEKHA8, EEF1E1, EIF5B, ARHGAP5, VEZT, PDCD5, AMOTL2, QSER1, SPESP1, VSNL1, PRR32, PARD6B, TASOR2, IMMP1L, CISD1, HEATR5A, ORMDL2, TSC22D1, FMN1, KIF3A,
FAABTP, ZFP14, NDUFB6, NDUFB3, TUBG1, CD52, EPHA10, ASPN, CASP6, FDX2, C7orf25, PALLD, YKT6, DST, MRPS17, ACTL6A, NEDD1, DNTT, TPMT, EML6, TENT4B, FAM194C, CKAP2, PRSS37, HSPB9,
SLC25A25, IQCK, ACYP1, IL6ST, ZBP1, TIAM1, DNAJB11, CEACAM7, UPK3B, COA1, GDE1, BBX, BEND7, SLC39A7, SPATA33, DSPP, SIRAL1, CPT1A, HEMGN, RCBTB1, TSPAN6, SUGT1, EYA2, RNASEH1, MOK,
SIX4, GNGT1, HECTD1, PGM3, SLC30A4, UTP14C, CEP70, PRKCH, POU5F1P4, RAPH1, ATP1A3, TAF15, CENATAC, DPF1, VPS54, CABP1, DNAJC24, MRPS15, MID1, APBB2, NCR1, ETV3, MYH10, FIGLA, AGAP1,
HSPH1

Gene list: OCIAML3
Human acute myeloid leukemia cell line; established from the peripheral blood of a 57-year-old man with acute myeloid leukemia. (BRENDA Tissue and Enzyme Source Ontology, BTO_0004620)
